negative regulation of isotype switching to IgE isotypes (GO:0048294)
Mus musculus, miEAA, GO Annotations indirect mature

microRNAs (11):
mmu-miR-205-5p mmu-miR-34a-5p mmu-miR-34b-5p mmu-miR-26a-5p mmu-miR-9-5p mmu-miR-3084-3p mmu-miR-24-3p mmu-miR-712-5p mmu-miR-210-3p mmu-miR-34c-5p mmu-miR-127-3p
